GO term: positive regulation of cardiac muscle contraction
Species: Gallus gallus
Database: Gene Ontology annotations
Description: Any process that increases the frequency, rate or extent of cardiac muscle contraction.
Identifier: GO:0060452
Parent terms: is a positive regulation of heart contraction; is a positive regulation of striated muscle contraction; is a regulation of cardiac muscle contraction
Regulates: positively regulates cardiac muscle contraction
Aspect: biological process
Evidence codes: IEA electronic annotation

Genes annotated directly (1):
- KCNQ1 (potassium voltage-gated channel subfamily Q member 1): involved in, IEA
